Organism: Homo sapiens
Source: CellMarker 2.0
Tissue: Blood
Condition: normal

Marker genes (14):
- KLRG1 (killer cell lectin like receptor G1): experiment (PMID 32796814)
- PRF1 (perforin 1): experiment (PMID 32796814)
- CD3E (CD3 epsilon subunit of T-cell receptor complex): experiment (PMID 32796814)
- S1PR1 (sphingosine-1-phosphate receptor 1): experiment (PMID 32796814)
- EOMES (eomesodermin): experiment (PMID 32796814)
- FCGR3A (Fc gamma receptor IIIa): experiment (PMID 32796814)
- CD4 (CD4 molecule): experiment (PMID 32796814)
- S1PR5 (sphingosine-1-phosphate receptor 5): experiment (PMID 32796814)
- CX3CR1 (C-X3-C motif chemokine receptor 1): experiment (PMID 32796814)
- CD8A (CD8 subunit alpha): experiment (PMID 32796814)
- CD8B (CD8 subunit beta): experiment (PMID 32796814)
- FGFBP2 (fibroblast growth factor binding protein 2): experiment (PMID 32796814)
- GZMH (granzyme H): experiment (PMID 32796814)
- TBX21 (T-box transcription factor 21): experiment (PMID 32796814)

Cell type: CD8+ recently activated effector memory or effector T cell (CTL), Blood
Papers: Adaptive immune responses to SARS-CoV-2 infection in severe versus mild individuals. Signal transduction and targeted therapy 2020 (PMID 32796814)
